Relations of Homo sapiens SLITRK6 in curated interaction databases, through Pathway Commons

SLITRK6 interacts with CDC37 (IntAct) [PMID 25036637]; CNPY3 (BioGRID) [PMID 33961781]; H2BC5 (IntAct/BioGRID) [PMID 30021884]; HRAS (BioGRID) [PMID 30639242]; PCDHGA9 (BioGRID) [PMID 33961781]; PCDHGC4 (BioGRID) [PMID 33961781]; PHLDB3 (BioGRID) [PMID 33961781]; PLEKHH3 (BioGRID) [PMID 33961781]; SAV1 (BioGRID) [PMID 33961781]; STK3 (BioGRID) [PMID 33961781]; STK4 (BioGRID) [PMID 33961781].